ZNF32 (zinc finger protein 32)
Homo sapiens, ChEA3, Enrichr query co-occurrence library

Content: the 300 genes that most often appear with the factor in gene lists submitted for enrichment analysis

Co-occurring genes (297):
MRPS7, NCOA3, BHLHE40, EGR1, CTDSP2, MRPS12, PRNP, ITM2C, LRIG1, HOOK2, PXDN, SMIM29, DDR2, MRPL41, GNPDA1, CCN2, HOOK1, CSTB, MLF2, SOCS2, PKN1, ID2, HSPB1, TXNIP, DDIT4,
S100A6, VIM, ID3, HHAT, DUSP12, CITED2, PLPPR3, TSC22D3, SGK1, LGALS1, TRAF3, AURKB, RGS2, RPL31, DNPEP, SOX4, HINT1, PGF, JUN, DUSP6, FTH1, OSER1, NRP1, NREP, CEBPB,
RPS24, ANXA1, SERPINB8, ASNS, PTP4A3, CELSR1, TNS3, RPS29, NEURL1, CDKN1A, ID1, GADD45A, POLR1B, RHOB, S100A4, PCDHB16, PHLDA1, ABCB1, IFIT3, MXI1, SLC7A5, NFKBIA, MRTFA, UQCR10, B3GNT2,
ATF4, CCND2, HSPA8, GLRX, GDF15, PRKCSH, S100A10, PDPK1, IGFBP4, EPRS1, LPAR1, CD9, DLEC1, TCF7L2, ZFP36L1, PSAT1, FANCA, FOS, OAT, DPYSL2, PITRM1, PLPP3, CAV1, B2M, RSL24D1,
PFDN5, ERRFI1, RPS15A, ANXA2, CCL2, DHRS3, SERPINH1, SELENOP, RPS5, CCND1, KLF6, RPS21, BTG1, ATF3, ITGA6, NUPR1, PHYH, ARL4C, DDOST, TUBA1A, RPL9, H1-2, H1-0, BCL6, SERPINE2,
PBX1, RPL27A, SLC38A1, PXMP2, RPL3, ASS1, TSC22D1, TRIB3, MGLL, PCBD1, VEGFA, SLC25A21, KLF4, OCIAD2, CXCL12, TCEAL1, GATD3, AKR1C3, SPRY2, UBL5, MLLT11, PRSS23, ADM, TRIB2, PHGDH,
CCN1, SPARC, COL1A1, PFN2, ARID5B, PDCD4, EMP3, MYC, RPS18, AHNAK, NFIB, RPL13A, IFITM3, RPL26, ZFP36L2, AKR1A1, ZNF239, PMEPA1, RPL34, BNIP3, PDLIM1, CD44, COXFA4, IRF7, FGFR1,
XBP1P1, CDC42EP3, SERPINF1, FN1, PIGU, CHEK2, SNRPD2, EEF1A1, TIMP1, PPA1, ATP5PF, SULF2, MRPL33, DDIT3, ALDOC, LGALS3, RPS14, SLC2A1, HSPE1, RPL12, THBS1, MRPL13, TOB1, FADS1, SOAT2,
IFI6, SOX9, PLK2, CYP1B1, FHL2, EEF1B2, ATP1B1, STMN1, RPS3, FZD2, SMAD7, ADD3, MRPS33, TAGLN, NDUFA1, COX7B, MRPL24, EMP1, RPS27L, ZWINT, IGFBP3, PMAIP1, NAP1L1, TIMP2, MTCH1,
BCAT1, SEM1, CKS2, DMAC1, TSPO, PSMA7, MAGED1, RPS27A, PIK3R1, UQCRB, SATB1, LONP1, IGFBP7, TGFBI, MRPL40, JUNB, COLEC11, IVNS1ABP, S100A13, ABCA1, RPL11, HMOX1, GPX4, STC2, RPS23,
NDRG1, RGCC, FTL, MRPL34, GADD45B, RND3, MARCKSL1, CCNG2, HTRA1, RPL27, PYGL, ENC1, CLU, ATP5PO, ACTA2, COL5A2, ATP9A, COMMD3, VSIG2, RPL22, CXCL10, RPS9, POLR1G, ATP5MC2, RAB31,
CUEDC2, RPL35, MDK, FOXO1, PLIN2, RPS8, RPL5, RPL39, LGALS3BP, NPC2, GADD45G, DAD1, BIN1, GPNMB, MEIS2, FABP5P1, KCTD15, RPS25, TPM1, CFH, UQCRQ, RPL23
